GO term: regulation of cytokinetic process
Species: Saccharomyces cerevisiae S288C
Database: Gene Ontology annotations
Description: Any process that modulates the frequency, rate or extent of a cytokinetic process.
Identifier: GO:0032954
Parent terms: is a regulation of cell cycle process
Regulates: regulates cytokinetic process
Child terms with annotated genes: regulation of actomyosin contractile ring contraction (7); regulation of cell septum assembly (5); regulation of mitotic cytokinetic process (13); regulation of cytokinesis, actomyosin contractile ring assembly (7)
Aspect: biological process
Evidence codes: IEA electronic annotation

Genes annotated directly (1):
- CDC14 (phosphoprotein phosphatase CDC14): involved in, IEA

Further genes annotated to more specific terms (17):
AIM44 APC2 CDC28 CDH1 FUS2 GLC7 HOF1 IQG1 KSS1 MLC1 REF2 RHO1 RIM101 ROM2 SLT2 TEM1 TUS1
